GO term: negative regulation of mitotic DNA replication initiation
Species: Candida dubliniensis CD36
Database: Gene Ontology annotations
Description: Any process that stops, prevents or reduces the frequency, rate or extent of DNA replication initiation involved in mitotic DNA replication.
Identifier: GO:1903467
Synonyms: down regulation of DNA replication initiation involved in mitotic cell cycle DNA replication; down regulation of DNA replication initiation involved in mitotic DNA replication; down-regulation of DNA replication initiation involved in mitotic cell cycle DNA replication; down-regulation of DNA replication initiation involved in mitotic DNA replication; downregulation of DNA replication initiation involved in mitotic cell cycle DNA replication; downregulation of DNA replication initiation involved in mitotic DNA replication
Parent terms: is a negative regulation of DNA-templated DNA replication initiation; is a negative regulation of mitotic cell cycle DNA replication; is a regulation of mitotic DNA replication initiation
Regulates: negatively regulates mitotic DNA replication initiation
Aspect: biological process
Evidence codes: IEA electronic annotation

Genes annotated directly (1):
- CDC28 (cyclin-dependent serine/threonine-protein kinase): acts upstream of or within, IEA
